# Continuous Tremor

Organism: Homo sapiens
Source: Enrichr library DisGeNET
Set type: genes associated with a disease
Resource: https://www.disgenet.org

Genes (9):
- TRH (thyrotropin releasing hormone)
- ADORA2A (adenosine A2a receptor)
- ATP7A (ATPase copper transporting alpha)
- ADRB2 (adrenoceptor beta 2)
- ACHE (acetylcholinesterase (Yt blood group))
- HTR1A (5-hydroxytryptamine receptor 1A)
- CHRM4 (cholinergic receptor muscarinic 4)
- CYP2D6 (cytochrome P450 family 2 subfamily D member 6 (gene/pseudogene))
- SCN8A (sodium voltage-gated channel alpha subunit 8)
